MYF6 (Homo sapiens): relations recorded in MSigDB transcription factor motif sets

MYF6 has its expression controlled by FOXO4; HNF4A; IL10; LEF1; LHX3; MEF2A; MEIS1; PAX2; PBX1; PITX2; TGIF1; VSX1.